oxygen binding
Pseudomonas aeruginosa PAO1, Gene Ontology annotations

Binding to oxygen (O2).

Identifier: GO:0019825
Parent terms: is a small molecule binding
Aspect: molecular function
Evidence codes: IEA electronic annotation

Genes annotated directly (2):
- fhp (flavohemoprotein): enables, IEA
- PA3967 (hypothetical protein): enables, IEA
